MP_DECREASED_CIRCULATING_ADRENALINE_LEVEL
Mus musculus, MSigDB 2026.2.Mm, Mammalian Phenotype Ontology

less than the normal concentration in the blood of a catecholamine hormone that stimulates the adrenergic receptors and that causes systemic vasoconstriction and gastrointestinal relaxation, stimulates the heart, and dilates bronchi and cerebral vessels

Exact source: MP:0005661

Members (10):
Adcyap1 Arrdc3 Bmal1 C2cd5 Crh Egln3 Mc2r Npas2 Pomc Rims2
